Transcription factor: ZNF500 (zinc finger protein 500)
Species: Homo sapiens
Database: ChEA3 tissue library, retina
Content: genes co-expressed with the factor in samples of this tissue

Co-expressed genes (300):
TRIM41 RILPL2 CYB561A3 TFAP4 ORAI2 DHODH TRUB2 AC010287.1 COMMD4 LA16C-431H6.6 RP11-454F8.2 PRSS27 AL353898.1 CDKL1 TSLIG3C TPGS1 CTB-134H23.3 SLC25A45 NANOGP1 FBXL18 CTD-3088G3.8 PSMD9 CD6 CASP16P RASEF
PRR19 C15orf40 RP11-98J23.1 MIA2 ODAD1 ACSF3 RP11-286N22.8 GSDMA SMIM12 PRR27 CH17-60O17.11 IGHVII-44-2D ALG14 AC156455.2 DNM1P46 CARINH PSMB9 CAPS RP11-56B16.1 PRAM1 FAM186A RP11-266I3.1 IGSF6 NIBAN3 TMEM105
RAD51D PTRH1 C5AR2 ECEL1P2 ST3GAL2 SH2D3A LAT PCSK7 RHBG CATSPERB RP11-823P9.3 METTL2B OLA1P2 P2RX5-TAX1BP3 RP11-294O2.1 CTSW RP11-382D8.5 AC006335.11 OR7D2 A1BG AGXT SNTN PPP1R36 CDC27P1 RP11-618N24.1
LHFPL5 TRIM4 SUMF1 PLEKHM1P1 CHST12 RP11-574E24.3 SPINK9 TMC7 SPATA33 CD22 KIAA1328 HOXB13 ZNF556 CCDC200 MPLKIP BCAS4 CTC-539A10.7 CLN3 OPRM1 OR5BB1P NEDD4 KLK3 TDRD1 RPS12P27 TMEM213
LY6G6E POU5F2 POLR2J2 RP11-375N15.1 ARHGAP42P5 AC004824.1 AC004824.2 ELF5 AC016696.1 AP5S1 OR1E2 NPAP1P3 NOS1 KYNU LTO1 ABCC6 CTD-2206N4.4 TMEM78 DLEU1 HMGB1P39 KIAA2012 CACTIN SPG7 AC105339.1 CHP2
GLB1L3 APOC2 DDX19A ANKRD62 PAX9 CYP4F3 CTSE ASB4 STAG3L3 RP3-399J4.4 HLA-DPB2 GLUD1P9 PDILT AACS CSPG4P12 FAM153CP ADGRE1 RP3-454G6.2 AC005281.1 CH17-125A10.1 IL12RB1 C2orf81 NOPCHAP1 ASB18 SPRYD4
AOPEP P2RX4 NQO2 ZNF969P CA5A SCART1 TMEM236 RP11-358N4.6 UBASH3A RPL29P25 RP5-1009N12.1 CTB-159G17.3 PIWIL3 RP11-849H4.2 NKAPP1 PGBD4 POTEG OR6K2 IDO2 IZUMO1 C3P1 CLEC17A RP11-527L4.9 TRAV12-1 DNASE1
CACNG8 DELEC1 FAM241A NANOG RPS29P13 ANKRD30A RPSAP7 CD86 CYP2A7 SPN SFXN5 H3P38 GDPGP1 RAD51B AC111200.2 BPI TRABD2A TIPE3 ZC3H12D PCDHB1 EHMT1 FAAP24 IKZF3 EFCAB3 NANOGP6
NPAP1P4 RP4-799P18.5 MTATP6P20 CHIA ARL11 GRAPL RP11-848G14.5 AP002962.1 MUC5B KCTD19 AC008132.13 SZT2 USP18 CEACAM22P KRT26 DNM1P51 ZNF233 EFCAB11 AC136289.1 POTED BORCS8 NOX5 OR2A9P FFAR2 ACOXL
PRSS1 POTEA MTCO1P8 RP3-354N19.1 TRIM73 RPAP2 APOL6 AC007040.11 SLC5A11 NXNL2 UGT2B4 CCL15 ZNF26 USHBP1 TAS2R7 SPDYE11 WDR90 CD226 MTCYBP5 CYP4F9P MTND2P18 HTR3B PYHIN1 OR6Y1 RP11-153I24.5
SPDYE3 RP11-180P8.5 SOD2 RP11-29O13.1 RP11-23E10.4 MIPOL1 PEDS1 RDH16 DIPK2B BTG4 OTOA AKR1D1 C1QTNF9 MTCO3P17 SPATA2P1 VWA5B1 PRAMEF4 EPB42 AP1M1 NPM1P2 HSP90AB7P PLA2G4D DHRS1 SLC22A9 FRK
MTCYBP7 MTFMT RP11-15J10.8 PLA2G2C SNX18P3 CCN6 SIGLEC20P RP11-453N18.1 ZNF490 KCNK6 KLHL6 CCL28 HMGB1P8 RP11-129I12.3 REM1 HYKK CPHL1P RP1-296G17.3 NOTO CCDC198 C10orf71 LRRC74B RP11-9J18.1 AC008072.1 ZNF200
